Organism: Homo sapiens
Source: KEA3, ARCHS4.coexp library
Content: genes co-expressed with the kinase across public RNA-seq samples

Co-expressed genes (300):
ARHGEF34P, OTULIN, EVA1C, CA9, KIAA1671, FOXC1, MAFK, RHOV, PIEZO1, TMPRSS3, CHD3, PCSK9, QSOX2, NCOR2, LYPD3, MRPL51P2, BACH1, PDE3A, BMP2, MAP7, RREB1, TNFSF9, SSR4P1, PKP3, BMP1,
JUN, TP63, SETD1B, USP43, FOLR1, CSNK1E, LAMB3, FSTL3, BAG1, DDX11, LRP5, GPRC5A, SOWAHC, EVPL, SLC7A6, GDA, TM4SF1, URB1, GLP2R, NHSL3, SMCR8, TRIO, BRD9, ANXA8L1, EYA4,
JUND, TKT, TLE3, HOXC11, ATF3, HEYL, PLP2, PIK3C2B, DYRK1A, BRD2, BTBD3, EPHA2, GCN1, CSRNP1, ICE1, IRS2, BCL9L, RIPK4, TAMALIN, AMOTL2, ARHGEF5, FLNB, PLK2, DUSP5, MYC,
LAMA5, ZNF831, NR4A2, CEP72, GJB3, TMEM184A, TRAF4, SLF1, AHNAK2, TNS4, LY6K, ERGIC1, TLL1, GABRE, ATAD3B, CLPTM1L, PPP1R15B, TRIP13, HDGF, PDE2A, ITPR3, SOCS3, SLC7A5, SERPINB5, INCENP,
PKN3, KAZALD1, CBX4, BACE2, HMGN1P24, KLF2, TNFAIP3, LIFR, ZXDB, METTL21AP1, CPS1, PER1, NPY4R, ESYT2, HR, INF2, CUL4A, SREBF1, TENT4A, ENTR1, SGK1, TRAPPC10, OSMR, SLC16A3, VN2R17P,
ULK1, MYO1E, DDIT4, TIPARP, CD55, NUFIP2, PTGES, IER5, CLDN8, CCN5, PCNX3, MYPN, SEMA3B, RHOB, TEAD1, SLC25A25, IRF2BP2, B4GALT1, IRF6, PPL, NPTX1, KLF4, SLC38A2, TRIM29, PROM2,
BCAR3, ZFP36, PACSIN3, SYDE1, PDE4D, ALPI, MAGEA6, ALS2CL, SLC12A3, LAMA1, RPTOR, IQGAP1, PHLDB2, KLF5, USP36, LATS2, RNGTTP1, SLC30A1, DAG1, MYBBP1A, NIBAN2, EIF4A2, ADAMTS1, SLC22A5, RBPMSLP,
COL7A1, GJB5, PTP4A1, RBM15, PZP, PERP, RPL12P9, ZBTB21, RABGGTB, JOSD1, PITPNM1, SEC16A, NDRG1, C2CD2, TFAP2A, FOXK1, JUP, WWC1, MCL1, SNX33, MPRIP, BEGAIN, CREBZF, RPL18AP2, CHRNA9,
PPP1R13L, NPR1, HOXC10, FOSL2, LONP1, SMOC1, C1QTNF6, BHLHE40, MOGS, FOSB, PLCD3, AQP3, JAG2, USP25, KLF6, MEF2D, SETD1A, NR4A1, IFFO2, MOCOS, ITPRIP, KIFC3, TAF1D, NUP210, HMGN1P2,
SF1, POFUT2, ALPP, ADARB1, INTS1, MYO19, KLF9, NPY4R2, INPPL1, CT83, ADAM15, FOXQ1, CNOT12, HMG20B, ANKLE2, LDLR, MST1R, ZNF750, SEMA3F, ASS1, ZC3H12A, PLEKHA2, AADACL2, EPPK1, PRSS56,
SACK1H, LMO7, KRT17, ZBTB45P2, SBNO2, CCN1, MSLN, AVPI1, ETS2, CLUH, HEXIM1, ITGB4, HUWE1, KRT7, ANAPC2, GALNT2, LRFN4, KMT2D, CELSR1, EEIG2, SH3PXD2A, MID1IP1, NFKBIZ, PDXK, KDM5C,
MFSD12, CAST, NSUN2, PC, ECEL1, ANXA8, SLC5A3, NUP155, SEMA4B, JUNB, CRTC3, S100P, ITPRIPL2, PLEC, RAI1, ELF3, PCBP2P1, SCRIB, DSP, WDR90, OSBPL10, RASIP1, PRSS21, SMAD6, ASXL1

Kinase: SIK1 (salt inducible kinase 1)
